# respiratory chain complex IV

Organism: Pseudomonas aeruginosa PAO1
Source: Gene Ontology annotations
Aspect: cellular component
Evidence codes: IEA electronic annotation

A part of the respiratory chain, containing the 13 polypeptide subunits of cytochrome c oxidase, including cytochrome a and cytochrome a3. Catalyzes the oxidation of reduced cytochrome c by dioxygen (O2).

Genes annotated directly (2):
- coIII (cytochrome C oxidase subunit III): part of, IEA
- coxA (cytochrome C oxidase subunit I): part of, IEA

Identifier: GO:0045277
Synonyms: cytochrome c oxidase complex
Parent terms: is a cytochrome complex; is a respiratory chain complex; is a transmembrane transporter complex; is a oxidoreductase complex
